positive regulation of dna binding
Homo sapiens, Harmonizome dataset GO Biological Process Annotations 2015

Any process that increases the frequency, rate or extent of DNA binding. DNA binding is any process in which a gene product interacts selectively with DNA (deoxyribonucleic acid). (Gene Ontology, GO_0043388)

Link: http://amigo.geneontology.org/amigo/term/GO:0043388
Set type: biological process

Genes (35):
- ACD (ACD shelterin complex subunit and telomerase recruitment factor)
- BRD4 (bromodomain containing 4)
- CEBPG (CCAAT enhancer binding protein gamma)
- EDF1 (endothelial differentiation related factor 1)
- EGF (epidermal growth factor)
- ERCC2 (ERCC excision repair 2, TFIIH core complex helicase subunit)
- GATA3 (GATA binding protein 3)
- HAND2 (heart and neural crest derivatives expressed 2)
- HES1 (hes family bHLH transcription factor 1)
- HIPK2 (homeodomain interacting protein kinase 2)
- HMGA2 (high mobility group AT-hook 2)
- HMGB1 (high mobility group box 1)
- HMGB2 (high mobility group box 2)
- IGF1 (insulin like growth factor 1)
- IRF4 (interferon regulatory factor 4)
- ISL1 (ISL LIM homeobox 1)
- ITGA2 (integrin subunit alpha 2)
- JAK2 (Janus kinase 2)
- MMP9 (matrix metallopeptidase 9)
- MYOCD (myocardin)
- NEUROD1 (neuronal differentiation 1)
- NME1 (NME/NM23 nucleoside diphosphate kinase 1)
- PARK7 (Parkinsonism associated deglycase)
- PARP1 (poly(ADP-ribose) polymerase 1)
- PDX1 (pancreatic and duodenal homeobox 1)
- PITX2 (paired like homeodomain 2)
- PLAUR (plasminogen activator, urokinase receptor)
- PRKN (parkin RBR E3 ubiquitin protein ligase)
- SIRT2 (sirtuin 2)
- SKI (SKI proto-oncogene)
- SMARCA4 (SWI/SNF related BAF chromatin remodeling complex subunit ATPase 4)
- TGFB1 (transforming growth factor beta 1)
- TRAF6 (TNF receptor associated factor 6)
- TWIST1 (twist family bHLH transcription factor 1)
- TXN (thioredoxin)
